Organism: Mus musculus
Source: Mouse Genome Informatics, Mammalian Phenotype annotations of single-gene genotypes
Further genes annotated only to more specific terms: 746

Genes whose perturbation gives this phenotype (20):
- Bbs10 (Bardet-Biedl syndrome 10): Bbs10<tm1.2Vmar>/Bbs10<tm1.2Vmar> PMID:26273430
- Ccdc28b (coiled coil domain containing 28B): Ccdc28b<em1Jlba>/Ccdc28b<em1Jlba> PMID:35653384
- Chd7 (chromodomain helicase DNA binding protein 7): Chd7<Whi>/Chd7<+> PMID:36232804
- Cpap (centrosome assembly and centriole elongation protein): Cpap<tm1a(EUCOMM)Wtsi>/Cpap<tm1a(EUCOMM)Wtsi> PMID:23166506
- Gbe1 (1,4-alpha-glucan branching enzyme 1): Gbe1<tm1Hoa>/Gbe1<tm1Hoa> PMID:21856731
- Glp1r (glucagon-like peptide 1 receptor): Glp1r<tm1.2Stof>/Glp1r<tm1.2Stof> PMID:23959939
- Gprc6a (G protein-coupled receptor, family C, group 6, member A): Gprc6a<tm1Ldq>/Gprc6a<tm1Ldq> PMID:19050760
- Hmgn3 (high mobility group nucleosomal binding domain 3): Hmgn3<tm1.2Mbus>/Hmgn3<tm1.2Mbus> PMID:23620591
- Hmgn5 (high-mobility group nucleosome binding domain 5): Hmgn5<tm1.2Mbus>/Hmgn5<tm1.2Mbus> PMID:23620591; Hmgn5<tm1.2Mbus>/Y PMID:23620591
- Irs4 (insulin receptor substrate 4): Irs4<tm1Lhd>/Irs4<tm1Lhd> PMID:10644546
- Pcsk1 (proprotein convertase subtilisin/kexin type 1): Pcsk1<tm1Dfs>/Pcsk1<+> PMID:12145326
- Pnpla2 (patatin-like phospholipase domain containing 2): Pnpla2<tm1Rze>/Pnpla2<tm1Rze> PMID:16675698
- Rmi1 (RecQ mediated genome instability 1): Rmi1<Gt(pUHachi)0283Imeg>/Rmi1<+> PMID:20050919
- Samd1 (sterile alpha motif domain containing 1): Samd1<tm1Pfi>/Samd1<+> PMID:36810619
- Sirt1 (sirtuin 1): Sirt1<tm1Mcby>/Sirt1<tm1Mcby> PMID:18335035; Sirt1<tm2.1Mcby>/Sirt1<tm2.1Mcby> PMID:22006156
- Slc2a2 (solute carrier family 2 (facilitated glucose transporter), member 2): Slc2a2<tm1Thor>/Slc2a2<tm1Thor> PMID:9354799
- Tm45: Tm45/?
- Tm59: Tm59/?
- Tm60: Tm60/?
- Vdr (vitamin D (1,25-dihydroxyvitamin D3) receptor): Vdr<tm1Ska>/Vdr<tm1Ska> PMID:17959935

Phenotype: abnormal glucose tolerance
deviation from the normal response to oral consumption or intravenous injection of specified amounts of glucose; measured by determining whole blood or plasma sugar level in a fasting state before and after taking glucose at specified intervals
Identifier: MP:0005291
Parent terms: is a abnormal glucose homeostasis
Child terms with annotated genes: improved glucose tolerance (311); impaired glucose tolerance (459)
